molecular condensate scaffold activity
Candida dubliniensis CD36, Gene Ontology annotations

Binding and bringing together two or more macromolecules in contact, permitting those molecules to organize as a molecular condensate.

Identifier: GO:0140693
Synonyms: phase separation nucleation activity; phase separation nucleator activity
Parent terms: is a protein-macromolecule adaptor activity
Aspect: molecular function
Evidence codes: IEA electronic annotation

Genes annotated directly (1):
- EDC3 (Edc3p): enables, IEA
